Organism: Homo sapiens
Source: miEAA, GO Annotations indirect mature

microRNAs (37):
- hsa-miR-1226-3p
- hsa-miR-1249-5p
- hsa-miR-149-3p
- hsa-miR-16-5p
- hsa-miR-181b-5p
- hsa-miR-197-3p
- hsa-miR-20a-5p
- hsa-miR-221-3p
- hsa-miR-23b-3p
- hsa-miR-24-3p
- hsa-miR-2467-3p
- hsa-miR-31-5p
- hsa-miR-3179
- hsa-miR-3202
- hsa-miR-324-5p
- hsa-miR-4476
- hsa-miR-4510
- hsa-miR-4525
- hsa-miR-4716-3p
- hsa-miR-4728-5p
- hsa-miR-4733-3p
- hsa-miR-5010-5p
- hsa-miR-5588-3p
- hsa-miR-6124
- hsa-miR-6127
- hsa-miR-6129
- hsa-miR-6130
- hsa-miR-6133
- hsa-miR-6507-3p
- hsa-miR-6785-5p
- hsa-miR-6794-5p
- hsa-miR-6797-5p
- hsa-miR-6873-5p
- hsa-miR-6876-5p
- hsa-miR-6883-5p
- hsa-miR-766-5p
- hsa-miR-92a-3p

microRNA set: box C/D RNP complex (GO:0031428)
